# neuronal action potential

Organism: Bos taurus
Source: Gene Ontology annotations
Aspect: biological process
Evidence codes: IBA biological aspect of ancestor; IEA electronic annotation; ISA sequence alignment; ISS sequence or structural similarity

An action potential that occurs in a neuron.

Genes annotated directly (5):
- KCNMA1 (potassium calcium-activated channel subfamily M alpha 1): involved in, ISA PMID:8973172
- KCNMB1 (potassium calcium-activated channel subfamily M regulatory beta subunit 1): involved in, IBA
- KCNMB4 (potassium calcium-activated channel subfamily M regulatory beta subunit 4): involved in, IBA
- SCN2A (sodium voltage-gated channel alpha subunit 2): involved in, IBA
- SCN4B (sodium voltage-gated channel beta subunit 4): involved in, ISS; IEA

Genes annotated directly: involved in, IEA (4):
- MTOR (mechanistic target of rapamycin kinase)
- ASIC5 (acid sensing ion channel subunit family member 5)
- MYH14 (myosin heavy chain 14)
- SCN11A (sodium voltage-gated channel alpha subunit 11)

Identifier: GO:0019228
Parent terms: is a action potential; part of transmission of nerve impulse
